NONHSAG045038
Homo sapiens, miEAA, NPInter mature

microRNAs (2):
- hsa-miR-296-3p
- hsa-miR-409-5p
